intracellular canaliculus
Mus musculus, Gene Ontology annotations

An apical plasma membrane part that forms a narrow enfolded luminal membrane channel, lined with numerous microvilli, that appears to extend into the cytoplasm of the cell. A specialized network of intracellular canaliculi is a characteristic feature of parietal cells of the gastric mucosa in vertebrates.

Identifier: GO:0046691
Synonyms: canalicular membrane
Parent terms: is a cellular anatomical structure; part of apical plasma membrane
Aspect: cellular component
Evidence codes: IDA direct assay; IEA electronic annotation; ISO sequence orthology; ISS sequence or structural similarity

Genes annotated directly (5):
- Mip (major intrinsic protein of lens fiber): located in, ISO; IEA
- Abcc2 (ATP-binding cassette, sub-family C member 2): located in, ISO
- Abcb11 (ATP-binding cassette, sub-family B member 11): located in, ISS; ISO
- Aqp8 (aquaporin 8): located in, IDA PMID:14512882; ISO; IEA
- Kcna5 (potassium voltage-gated channel, shaker-related subfamily, member 5): located in, ISO; IEA
